Relations of Homo sapiens DOK1 in MSigDB transcription factor motif sets, through Pathway Commons

DOK1 has its expression controlled by ATF1; ATF3; ELF2; ELK1; ETS1; ETS2; GABPA; GABPB2; GCM1; JUN; LEF1; MAZ; NR3C1; SMAD4; SP1; ZIC3.